GO term: Gq/11-coupled serotonin receptor activity
Species: Canis lupus familiaris
Database: Gene Ontology annotations
Description: Combining with serotonin and transmitting the signal across the membrane by activation of the Gq/11 subunit of an associated cytoplasmic heterotrimeric G protein complex. The Gq/11 subunit subsequently activates phospholipase C and results in an increase in inositol triphosphate (IP3) levels.
Identifier: GO:0001587
Synonyms: serotonin receptor activity, coupled via Gq/11
Parent terms: is a G protein-coupled serotonin receptor activity
Aspect: molecular function
Evidence codes: IEA electronic annotation; ISS sequence or structural similarity

Genes annotated directly (2):
- HTR2C (5-hydroxytryptamine receptor 2C): enables, IEA; ISS
- HTR2B (5-hydroxytryptamine receptor 2B): enables, IEA
